# ADP signalling through P2Y purinoceptor 1

Organism: Homo sapiens
Source: Harmonizome dataset Reactome Pathways 2014
Set type: pathway

Genes (25):
- SRC (SRC proto-oncogene, non-receptor tyrosine kinase)
- GNG11 (G protein subunit gamma 11)
- GNB1 (G protein subunit beta 1)
- GNGT1 (G protein subunit gamma transducin 1)
- GNG12 (G protein subunit gamma 12)
- P2RY1 (purinergic receptor P2Y1)
- GNA14 (G protein subunit alpha 14)
- GNG8 (G protein subunit gamma 8)
- GNB5 (G protein subunit beta 5)
- GNG5 (G protein subunit gamma 5)
- GNG4 (G protein subunit gamma 4)
- MAPK14 (mitogen-activated protein kinase 14)
- GNG2 (G protein subunit gamma 2)
- GNA11 (G protein subunit alpha 11)
- GNG13 (G protein subunit gamma 13)
- GNG3 (G protein subunit gamma 3)
- GNGT2 (G protein subunit gamma transducin 2)
- GNG7 (G protein subunit gamma 7)
- GNB3 (G protein subunit beta 3)
- GNG10 (G protein subunit gamma 10)
- GNAQ (G protein subunit alpha q)
- GNB4 (G protein subunit beta 4)
- GNB2 (G protein subunit beta 2)
- PLA2G4A (phospholipase A2 group IVA)
- GNA15 (G protein subunit alpha 15)

Link: http://www.reactome.org/PathwayBrowser/#/R-HSA-418592
